PMC6488577-41598 2019 43010 MOESM2 ESM.xlsx-Proteingroups MBD3 pos-Gene Names MBD3
Homo sapiens, Enrichr library Rummagene transcription factors

Study: PMC6488577
Set type: gene sets mined from supplementary tables of open-access papers
Resource: https://rummagene.com/

Genes (1653):
AATF, ABCD3, ABCF1, ABCF2, ABCF2-H2BK1, ABI1, ABI3, ACAD9, ACADVL, ACAT1, ACAT2, ACOX1, ACSL3, ACTG1, ACTN4, ACTR1A, ACTR1B, ACTR2, ACTR3, ACTR6, ACTR8, ADA, ADAR, ADNP, AFAP1,
AHCTF1, AHCY, AHDC1, AHNAK, AHNAK2, AIMP1, AIMP2, AIP, AKAP17A, AKAP17BP, AKAP8L, ALAD, ALB, ALDH16A1, ALDH18A1, ALDH2, ALDH7A1, ALDH9A1, ALDOA, ALDOC, ALKBH4, ALKBH5, ALOX12B, ALYREF, AMMECR1,
AMMECR1L, ANAPC2, ANAPC7, ANKLE2, ANKRD11, ANLN, ANXA1, ANXA11, ANXA7, ANXA9, APOBEC3B, APOBEC3D, APOBEC3F, APOBEC3G, APOBEC3H, ARB2A, ARF5, ARFGAP3, ARG1, ARGLU1, ARHGAP11A, ARHGAP21, ARHGEF39, ARID1B, ARID2,
ARL15, ARNT, ARPC1A, ARPC2, ARPC3, ASB7, ASH2L, ASPRV1, ATAD3A, ATAD3B, ATAD3C, ATAD5, ATF7, ATIC, ATOX1, ATP11B, ATP2A2, ATP5F1A, ATP5F1B, ATP5F1C, ATP5PO, ATP6V1A, ATPSCKMT, ATRX, AURKA,
AURKB, AZGP1, AZI2, BABAM1, BAG2, BAG5, BAIAP2L1, BANF1, BARD1, BASP1, BAZ1A, BAZ1B, BBOX1, BBX, BCAP31, BCAS2, BCL7C, BCLAF1, BEND3, BLM, BLMH, BMS1, BOD1L1, BOLA2, BOLA2B,
BOP1, BPTF, BRCA1, BRD4, BRD7, BRD8, BUB3, BUD13, C1QBP, CABIN1, CACNB3, CACTIN, CAD, CALD1, CALHM4, CALML3, CALML5, CALR, CALU, CAMK2D, CAND1, CANX, CAP1, CAPG, CAPN1,
CAPRIN1, CAPZA1, CAPZA2, CAPZB, CARD14, CARS1, CASK, CASP14, CAT, CAV1, CAVIN1, CBR1, CBX1, CBX3, CBX4, CBX5, CBX8, CCAR1, CCAR2, CCDC13, CCDC40, CCDC42, CCDC77, CCNK, CCNL1,
CCNL2, CCNT1, CCT2, CCT3, CCT4, CCT6A, CCT7, CCT8, CD226, CD2BP2, CDA, CDC20, CDC27, CDC42, CDC5L, CDC6, CDC73, CDCA2, CDK2, CDK5RAP1, CDKN2AIP, CDYL, CEBPB, CEBPZ, CELF1,
CENATAC, CENPF, CEP44, CEP55, CERS2, CFAP20, CFL1, CGGBP1, CHAF1A, CHAF1B, CHAMP1, CHD1, CHD3, CHD4, CHD7, CHD8, CHEK1, CHERP, CHMP1A, CHORDC1, CHRAC1, CHTOP, CIBAR2, CIRBP, CIZ1,
CKAP4, CKAP5, CKB, CLASRP, CLIC1, CLIC3, CLK1, CLK3, CLPTM1L, CLTC, CLU, CMAS, CMTR1, CNBP, CNN2, CNN3, CNOT12, CNP, COASY, COBL, COIL, COL5A1, COL8A1, CORO1C, CORO2A,
CPA4, CPM, CPNE3, CPNE7, CPS1, CPSF1, CPSF2, CPSF4, CPSF6, CPSF7, CPT1A, CRIP2, CRKL, CRNN, CS, CSE1L, CSF2RB, CSNK1A1, CSNK1D, CSNK1E, CSNK2A2, CSRP1, CSRP2, CST6, CSTA,
CSTB, CSTF1, CTBP2, CTCF, CTNNA1, CTNNB1, CTPS1, CTSD, CTSL, CTSV, CUL3, CUX1, CWC15, CYB5R2, CYC1, CYCS, DARS1, DAXX, DBN1, DBNL, DCAF7, DCTN2, DCUN1D5, DDAH2, DDB1,
DDOST, DDX1, DDX17, DDX18, DDX21, DDX23, DDX24, DDX27, DDX31, DDX39A, DDX41, DDX42, DDX46, DDX49, DDX51, DDX52, DDX54, DDX59, DECR2, DEK, DENR, DEPDC1B, DHCR7, DHX15, DHX30,
DHX33, DHX36, DHX37, DHX38, DHX8, DHX9, DIAPH3, DIDO1, DIS3, DKC1, DLD, DLG1, DLGAP5, DLST, DMAP1, DMKN, DNAH12, DNAH8, DNAJA2, DNAJC10, DNAJC2, DNAJC9, DNM2, DNMT1, DNPEP,
DNTTIP1, DOP1B, DPF2, DPYSL2, DRG1, DROSHA, DSC1, DSC3, DSG1, DST, DSTN, DUSP11, DUSP12, DUT, DYNC1H1, EBNA1BP2, ECH1, ECM1, EED, EEF1A2, EEF1D, EEF1G, EEF2, EHBP1L1, EHMT1,
EHMT2, EIF2AK2, EIF3F, EIF3I, EIF3L, EIF4A1, EIF4A3, EIF4B, EIF5B, EIF6, ELAVL1, ELF2, ELOC, ELOVL4, EMC10, EMD, EML2, ENDOU, ENO1, ENY2, EP400, EPN2, EPPK1, EPRS1, EPS8L1,
ERAL1, ERBB2, ERH, ESCO2, EVPL, EWSR1, EXO1, EXOSC1, EXOSC10, EXOSC2, EXOSC4, EXOSC5, EXOSC6, EXOSC7, EXOSC9, EYA4, EZH2, FABP5, FABP5P3, FABP7, FADS1, FAM117B, FAM120A, FAM120B, FAM76B,
FANCI, FARSB, FASN, FAT1, FAU, FBL, FBXO22, FBXO3, FBXO31, FBXO38, FDPS, FGF2, FH, FHL3, FILIP1, FIP1L1, FIZ1, FKBP4, FLAD1, FLG2, FLYWCH1, FLYWCH2, FMR1, FN3K, FN3KRP,
FNBP4, FOS, FOXC2, FOXF2, FOXL2, FRG1, FSCN1, FTSJ1, FTSJ3, FUBP1, FUBP3, FUS, FXR1, FXR2, FYTTD1, G3BP2, G6PD, GAN, GANAB, GAPDH, GAR1, GART, GATA6, GATAD1, GATAD2A,
GATAD2B, GBA1, GC, GCAT, GCLM, GDI2, GFPT1, GGCT, GIGYF2, GLO1, GLRX, GLTP, GLUD1, GLUD2, GMPS, GNB1L, GNL2, GNL3, GNL3L, GNPNAT1, GOLGA2, GOT2, GPATCH4, GPATCH8, GPC1,
GPC6, GPD2, GPI, GPR142, GPR25, GPT, GPX4, GRB2, GRHPR, GSDMA, GSK3B, GSN, GSTM3, GSTP1, GTF2H3, GTF2I, GTF2IRD1, GTF3C2, GTF3C3, GTF3C4, GTF3C5, GTPBP1, GTPBP2, GTPBP4, GTSE1,
H1-10, H1-2, H1-5, HACL2, HADHB, HAL, HAT1, HCCS, HCFC1, HDAC1, HDAC2, HDGF, HDLBP, HELLS, HEXB, HIP1R, HIRA, HK1, HLTF, HMBOX1, HMG20B, HMGCS1, HMOX1, HNRNPA0, HNRNPA2B1,
HNRNPA3, HNRNPAB, HNRNPC, HNRNPCL1, HNRNPCL2, HNRNPCL4, HNRNPD, HNRNPDL, HNRNPF, HNRNPH1, HNRNPH2, HNRNPH3, HNRNPK, HNRNPL, HNRNPM, HNRNPUL1, HOXB9, HOXC10, HOXC5, HP1BP3, HPRT1, HRNR, HSD17B10, HSD17B4, HSDL2,
HSP90AB1, HSP90AB3P, HSPA1B, HSPA2, HSPA5, HSPA8, HSPA9, HSPB1, HSPD1, HTATSF1, IDE, IDH1, IDH2, IFNE, IFT74, IGFBP7, IL1RN, ILF2, ILF3, IMMT, IMPDH2, INO80, INTS7, INVS, IPO5,
IQGAP1, ISG20L2, ITCH, ITGB1, IVL, JUNB, JUND, JUP, KANSL2, KARS1, KAT8, KDM1A, KDM2A, KHDRBS1, KHDRBS3, KHSRP, KIAA0825, KIF14, KIF18B, KIF20A, KIF22, KIF23, KIF2A, KIF2C, KIF4A,
KIF4B, KIFC1, KIN, KLF16, KLF4, KLF5, KLHDC8B, KLK10, KLK5, KLK7, KMT2A, KMT2B, KMT2D, KNL1, KNOP1, KPNA1, KPNA2, KPNA4, KPNB1, KPRP, KRI1, KRR1, KRT1, KRT10, KRT13,
KRT14, KRT15, KRT16, KRT18, KRT19, KRT2, KRT23, KRT4, KRT5, KRT6A, KRT6B, KRT6C, KRT7, KRT76, KRT78, KRT8, KRT80, KRT9, KTN1, LAMB3, LANCL1, LANCL2, LAP3, LARP4, LARP7,
LAS1L, LASP1, LBR, LCK, LDHA, LEMD3, LENG8, LGALS1, LGALS3, LGALS7, LGALS7B, LGALSL, LIFR, LIG3, LIMA1, LIMCH1, LIN7C, LLPH, LMNA, LMNB1, LMNB2, LMO7, LMX1B, LONP1, LPL,
LRCH2, LRPPRC, LRRC1, LRRC59, LRRCC1, LRTM3, LRWD1, LSM12, LTF, LUC7L, LUC7L2, LUZP1, LY6G6C, LYAR, LYPLA2, LYZ, MAB21L4, MACF1, MACROD1, MACROH2A1, MAL2, MAP4, MAP7, MAP7D3, MAPK1,
MAPK1IP1L, MARCKS, MARK3, MAT2A, MAZ, MBD3, MBD4, MBNL1, MCCC2, MCM5, MCM7, MCTS1, MDC1, MDH1, MDH2, MDN1, ME1, MED4, MEN1, MEPCE, METAP2, MFAP1, MICU1, MIF, MIS12,
MISP, MKI67, MLF2, MLH1, MND1, MNDA, MOCOS, MORF4L1, MPG, MPP7, MRE11, MRGBP, MROH2B, MRPL15, MRPL22, MRPL23, MRPL3, MRPL33, MRPL39, MRPL44, MRPL49, MRPS11, MRPS12, MRPS14, MRPS22,
MRPS23, MRPS9, MRTFB, MSH2, MSH3, MSH5, MSL1, MSL3, MSRB2, MSRB3, MTA1, MTA2, MTA3, MTCH2, MTCL1, MTHFD1, MTHFD1L, MTPAP, MTREX, MVB12A, MYBBP1A, MYH14, MYH9, MYL6, MYNN,
MYO3B, MYPN, MYSM1, MZT1, NAB1, NABP2, NACA, NACC1, NAGK, NAP1L1, NAPA, NARS1, NAT10, NAXE, NBN, NCAPD3, NCBP1, NCCRP1, NCOR2, NDRG2, NDUFA8, NDUFS1, NEDD1, NEK6, NEU2,
NFATC3, NFIA, NFIB, NFIC, NFKB1, NFKB2, NFRKB, NFX1, NHERF2, NHP2, NIBAN2, NIPBL, NIT2, NKX2-5, NLE1, NOC3L, NOL6, NOL7, NOL9, NOLC1, NOM1, NONO, NOP16, NOP2, NOP56,
NOP58, NOSIP, NPAT, NPEPPS, NPM1, NPM3, NR4A3, NSD1, NSD2, NSD3, NSF, NSUN2, NSUN3, NSUN5, NSUN5P2, NT5DC2, NTHL1, NTMT1, NUCLEOLIN, NUDT16L1, NUDT5, NUFIP2, NUP133, NUP153, NUP155,
NUP160, NUP210, NUP35, NUP93, NUP98, NUSAP1, NUTF2, OGDH, OGFR, OGT, OPA1, ORC2, ORC6, P4HB, PA2G4, PABPC1, PABPC3, PABPC4, PABPN1, PACSIN3, PAFAH1B1, PAICS, PAK4, PAK5, PALB2,
PALLD, PALM2AKAP2, PANX2, PAPSS2, PARK7, PARN, PARP1, PARS2, PATZ1, PAWR, PAX6, PAXX, PBRM1, PCBP1, PCBP2, PCDHA10, PCF11, PCID2, PCLAF, PCMT1, PCNA, PCOLCE, PCYOX1, PDCD11, PDCD2L,
PDCD6, PDE12, PDIA3, PDIA6, PDLIM7, PDS5A, PDS5B, PEBP1, PEF1, PELO, PELP1, PEPD, PFDN2, PFKM, PFKP, PFN1, PFN2, PGK1, PHB1, PHB2, PHF10, PHF12, PHF3, PHF5A, PHF6,
PHRF1, PIAS2, PIAS3, PIAS4, PIGR, PIH1D2, PINX1, PIP, PITPNA, PITX1, PKP1, PKP3, PLAA, PLCB3, PLCB4, PLD3, PLEC, PLEKHA2, PLIN3, PLK1, PLPBP, PLRG1, PLS3, PNN, PNO1,
POF1B, POGZ, POLDIP2, POLDIP3, POLR1A, POLR1B, POLR1C, POLR1E, POLR1F, POLR1G, POLR2A, POLR2B, POLR2E, POLR2H, POLRMT, POP1, POP4, POP7, PPA1, PPAN, PPAN-P2RY11, PPHLN1, PPIA, PPIB, PPIG,
PPIL1, PPIL2, PPL, PPM1D, PPME1, PPP1CA, PPP1CB, PPP1CC, PPP1R10, PPP1R12A, PPP2R1A, PRC1, PRDX1, PRDX2, PRDX3, PRDX4, PRDX5, PRDX6, PREP, PRKDC, PRP4K, PRPF19, PRPF31, PRPF38A, PRPF40A,
PRPF6, PRPF8, PRR12, PRRC2A, PRRC2C, PSIP1, PSMA1, PSMA2, PSMA3, PSMA5, PSMA6, PSMB1, PSMB3, PSMB4, PSMB5, PSMB8, PSMC2, PSMC3IP, PSMC4, PSMC5, PSMD14, PSMD3, PSMD4, PSME3, PSPC1,
PTBP1, PTBP3, PTGS1, PTK2B, PTPN11, PTPRM, PTRH1, PTTG1, PTTG2, PTTG3P, PUF60, PWP2, PXN, PYHIN1, QKI, QSER1, RAB10, RAB14, RAB18, RAB21, RAB25, RAB2A, RAB5C, RAB7A, RAB8A,
RABEP1, RACGAP1, RACK1, RAD21, RAD23B, RAD50, RAE1, RAI1, RAI14, RALY, RAN, RANBP2, RANGAP1, RARS1, RAVER1, RB1CC1, RBAK, RBBP4, RBBP5, RBBP6, RBBP7, RBM14, RBM14-RBM4, RBM15, RBM15B,
RBM17, RBM22, RBM25, RBM26, RBM28, RBM3, RBM33, RBM34, RBM4, RBM42, RBM6, RBMX2, RBPJ, RBX1, RCC1, RCC2, RCL1, RCOR1, RECQL, RFC2, RFC3, RFC4, RFC5, RIF1, RING1,
RIOX2, RMI1, RMI2, RMP64, RNF114, RNF168, RNF169, RNF2, RNF20, RNF213, RNF214, RNGTT, RNH1, RNMT, RNPS1, RO60, ROCK2, RPF2, RPL10A, RPL11, RPL12, RPL13, RPL14, RPL15, RPL17,
RPL18, RPL18A, RPL19, RPL21, RPL22, RPL23, RPL23A, RPL24, RPL27, RPL28, RPL29, RPL30, RPL31, RPL32, RPL34, RPL35A, RPL36, RPL36A, RPL36AL, RPL37A, RPL37AP8, RPL38, RPL4, RPL5, RPL6,
RPL7, RPL8, RPL9, RPLP1, RPLP2, RPN1, RPP30, RPRD1B, RPRD2, RPS11, RPS12, RPS13, RPS14, RPS15, RPS16, RPS18, RPS19, RPS19BP1, RPS20, RPS21, RPS23, RPS24, RPS25, RPS27L, RPS28,
RPS29, RPS3, RPS3A, RPS4X, RPS5, RPS6, RPS6KA4, RPS8, RPS9, RPUSD3, RRBP1, RREB1, RRM1, RRP12, RRP15, RRP1B, RRP7A, RRP7BP, RRP8, RRS1, RSAD1, RSL1D1, RSL24D1, RTCB, RTF2,
RTRAF, RUVBL1, RUVBL2, RWDD2B, S100A11, S100A14, S100A16, S100A8, S100A9, SAC3D1, SACK1H, SAFB, SAFB2, SALL4, SAP130, SAP18, SAP30, SAP30BP, SART1, SBSN, SCEL, SCML2, SCRIB, SDHA, SDHB,
SDR16C5, SEC23A, SEC23B, SEC24A, SEC24B, SEC24C, SEC61G, SELENBP1, SENP1, SENP2, SENP3, SENP6, SERPINA12, SERPINB12, SERPINB2, SERPINB3, SERPINB4, SERPINB5, SERPINB8, SERPINH1, SET, SETSIP, SETX, SF1, SF3A1,
SF3A2, SF3A3, SF3B1, SF3B3, SF3B4, SF3B5, SF3B6, SFN, SFPQ, SGO2, SH3BP4, SH3D19, SH3GL1, SH3GLB2, SH3PXD2B, SHC1, SHPRH, SHQ1, SHTN1, SIN3A, SIN3B, SIRT6, SIRT7, SIX2, SIX4,
SKP1, SLBP, SLC22A23, SLC25A1, SLC25A10, SLC25A11, SLC25A13, SLC25A3, SLC25A5, SLC2A1, SLC3A2, SLC4A7, SLC7A5, SLIRP, SLTM, SLURP1, SMAD4, SMAP1, SMARCA1, SMARCA2, SMARCA4, SMARCA5, SMARCB1, SMARCC1, SMARCC2,
SMARCD1, SMARCE1, SMC2, SMC3, SMC4, SMCHD1, SMNDC1, SMOC1, SMU1, SMURF2, SND1, SNRNP200, SNRNP70, SNRPA1, SNRPC, SNRPD1, SNRPD2, SNRPD3, SNRPE, SNRPF, SNU13, SNW1, SNX6, SOD1, SON,
SORBS2, SORBS3, SORD, SP110, SP140, SP140L, SPATS2, SPATS2L, SPEN, SPIN1, SPINDOC, SPINK5, SPOUT1, SPRR1A, SPRR1B, SPRR2A, SPRR2B, SPRR2D, SPRR2E, SPRR2F, SPRR2G, SPTAN1, SPTBN1, SPTBN2, SPTY2D1,
SQOR, SRBD1, SREK1IP1, SRFBP1, SRP14, SRP19, SRP68, SRP72, SRPRA, SRPRB, SRRM1, SRRT, SRSF1, SRSF10, SRSF6, SRSF7, SRSF8, SRSF9, SSR4, SSRP1, STAT1, STAT3, STK38L, STRAP, SUGP2,
SULT2B1, SUPT16H, SUPT4H1, SUPT5H, SYNCRIP, SYNPO, TACSTD2, TADA1, TAF10, TAF15, TAF4, TAF6L, TAF8, TAGLN2, TALDO1, TARDBP, TARS2, TASOR, TBC1D1, TBL1XR1, TBL2, TBL3, TCEA2, TCERG1, TCF12,
TCF25, TCOF1, TCP1, TDP2, TECR, TEDC1, TEKT1, TEX10, TFAM, TFAP4, TFB1M, TFCP2, TFRC, TGIF1, TGM1, TGM3, TGM4, TGM5, THAP11, THOC1, THOC2, THOC3, THOC5, THOC6, THRAP3,
TIA1, TIAL1, TICRR, TIMM13, TIMM50, TK1, TKT, TMA16, TMC6, TMED9, TMEM109, TMEM209, TMPO, TNPO1, TOE1, TOLLIP, TOP1, TOP1MT, TOP2A, TOP2B, TOPAZ1, TOPBP1, TP53BP1, TPI1, TPR,
TPT1, TPT1P8, TPTEP2-CSNK1E, TREX2, TRIM24, TRIM25, TRIM28, TRIM29, TRIP12, TRIP13, TRIR, TRMT1L, TRMT2A, TRPS1, TRRAP, TSG101, TSHZ2, TSLIG3A, TSLIG3B, TSR1, TTF1, TTF2, TTK, TUBA1B, TUBA1C,
TUBA4A, TUBB, TUBB3, TUBB4A, TUBB6, TUBGCP3, TUFM, TWF1, TXLNG, TXN, U2AF1, U2AF2, U2SURP, UBA1, UBA52, UBAP2, UBAP2L, UBE2M, UBE2S, UBN2, UBP1, UBR1, UBTF, UHRF1, UHRF2,
UIMC1, UPP1, UQCRC1, UQCRC2, UQCRH, UQCRHL, URB1, URB2, USP10, USP3, USP36, USP48, USP5, USP7, UTP18, UTP20, VARS1, VAT1, VCL, VDAC1, VDAC2, VEZF1, VIM, VKORC1, VPS13D,
VPS28, VPS72, VRK2, VRK3, WAC, WAPL, WARS1, WDR1, WDR18, WDR25, WDR3, WDR33, WDR36, WDR5, WDR74, WDR75, WDR76, WDR82, WFDC5, WIZ, WNK1, XPC, XPO1, XPO7, XRCC5,
XRCC6, XRN1, XRN2, XXYLT1, YAF2, YBX1, YEATS4, YOD1, YRDC, YTHDC2, YTHDF1, YTHDF2, YWHAB, YWHAG, YWHAQ, YWHAZ, ZBED4, ZBTB1, ZBTB14, ZBTB20, ZBTB35, ZBTB40, ZBTB7A, ZBTB7B, ZBTB9,
ZC3H11A, ZC3H11B, ZC3H14, ZC3H15, ZC3H18, ZC3HAV1, ZC3HAV1L, ZCCHC10, ZCCHC17, ZCCHC8, ZFC3H1, ZFP64, ZFR, ZGPAT, ZKSCAN1, ZKSCAN3, ZKSCAN4, ZKSCAN8, ZMYM2, ZMYM3, ZMYND8, ZNF18, ZNF207, ZNF217, ZNF219,
ZNF24, ZNF260, ZNF281, ZNF326, ZNF346, ZNF35, ZNF384, ZNF48, ZNF512B, ZNF579, ZNF592, ZNF598, ZNF609, ZNF618, ZNF629, ZNF638, ZNF644, ZNF664, ZNF687, ZNF691, ZNF740, ZNF768, ZNF8, ZNF880, ZRANB2,
ZSCAN21, ZSCAN26, ZZZ3
